positive regulation of fat cell proliferation (GO:0070346)
Mus musculus, miEAA, GO Annotations indirect mature

microRNAs (1):
- mmu-miR-15a-5p
